Gene list: outer mitochondrial membrane organization
Species: Homo sapiens
Database: Harmonizome dataset GO Biological Process Annotations 2023
Description: A process that is carried out at the cellular level which results in the assembly, arrangement of constituent parts, or disassembly of the mitochondrial outer membrane. (Gene Ontology, GO_0007008)
Link: http://amigo.geneontology.org/amigo/term/GO_0007008
Set type: biological process
Association: gene-biological process associations from curated gene annotations
Measurement: association by literature curation

Genes (14):
- TOMM70 (translocase of outer mitochondrial membrane 70)
- MTCH2 (mitochondrial carrier 2)
- TOMM22 (translocase of outer mitochondrial membrane 22)
- MTCH1 (mitochondrial carrier 1)
- MTX1 (metaxin 1)
- TOMM40 (translocase of outer mitochondrial membrane 40)
- TOMM7 (translocase of outer mitochondrial membrane 7)
- TOMM20 (translocase of outer mitochondrial membrane 20)
- TOMM5 (translocase of outer mitochondrial membrane 5)
- HSP90AA1 (heat shock protein 90 alpha family class A member 1)
- PRICKLE4 (prickle planar cell polarity protein 4)
- SAMM50 (SAMM50 sorting and assembly machinery component)
- HSPA4 (heat shock protein family A (Hsp70) member 4)
- MTX2 (metaxin 2)
